Organism: Homo sapiens
Source: Harmonizome dataset GO Biological Process Annotations 2023
Set type: biological process
Association: gene-biological process associations from curated gene annotations
Measurement: association by literature curation

Genes (27):
JUP, RANGRF, DSC2, SCN5A, GJA5, AKAP9, PLN, CTNNA3, CACNA1C, DSG2, DSP, RYR2, HCN4, CAV3, CAV1, ANK2, ATP2A2, FGF13, PKP2, CAMK2D, PDE4D, SRI, TRPM4, ATP2A1, PDE4B,
STC1, DLG1

Set: regulation of cardiac muscle cell contraction
Any process that modulates the frequency, rate or extent of cardiac muscle cell contraction. (Gene Ontology, GO_0086004)
Link: http://amigo.geneontology.org/amigo/term/GO_0086004
